essential hypertension
Caenorhabditis elegans, Alliance of Genome Resources disease annotations

A hypertension with no known cause. It is the most common type of hypertension.

Identifier: DOID:10825
Synonyms: EHT; idiopathic hypertension; primary hypertension
Parent terms: is a hypertension
Evidence codes: IEA electronic annotation

Associated genes (55):
- cdk-7 (Cyclin-dependent kinase 7): implicated via orthology, IEA based on KIN28 (Sce)
- nep-10 (NEPrilysin metallopeptidase family): implicated via orthology, IEA based on ECE1 (Hsa)
- elt-1 (GATA-type domain-containing protein;Transcription factor elt-1): implicated via orthology, IEA based on Gata5 (Mmu)
- asp-16 (Peptidase A1 domain-containing protein): implicated via orthology, IEA based on REN (Hsa)
- cyp-13B2 (Cytochrome P450): implicated via orthology, IEA based on CYP3A5 (Hsa)
- nep-6 (NEPrilysin metallopeptidase family): implicated via orthology, IEA based on ECE1 (Hsa)
- cyp-13A4 (Putative cytochrome P450 CYP13A4): implicated via orthology, IEA based on CYP3A5 (Hsa)
- nep-1 (Neprilysin-1): implicated via orthology, IEA based on ECE1 (Hsa)
- asp-4 (Aspartic protease 4): implicated via orthology, IEA based on REN (Hsa)
- gcy-28 (Receptor-type guanylate cyclase gcy-28): implicated via orthology, IEA based on NPR2 (Hsa)
- cyp-13B1 (Putative cytochrome P450 cyp-13B1): implicated via orthology, IEA based on CYP3A5 (Hsa)
- rgs-9 (Regulator of G-protein signaling rgs-9): implicated via orthology, IEA based on RGS5 (Hsa)
- cyp-13A12 (Cytochrome P450): implicated via orthology, IEA based on CYP3A5 (Hsa)
- nkb-3 (Sodium/potassium-transporting ATPase subunit beta;putative sodium/potassium-transporting ATPase subunit beta-3): implicated via orthology, IEA based on ATP1B1 (Hsa)
- mtm-5 (Myotubularin-related protein 5): implicated via orthology, IEA based on Sbf1 (Rno)
- asp-3 (Aspartic protease 3): implicated via orthology, IEA based on REN (Hsa)
- ctl-2 (Peroxisomal catalase 1): implicated via orthology, IEA based on CAT (Hsa)
- cyp-13A5 (Putative cytochrome P450 CYP13A5): implicated via orthology, IEA based on CYP3A5 (Hsa)
- cyp-13A11 (Cytochrome P450): implicated via orthology, IEA based on CYP3A5 (Hsa)
- cyp-13A6 (Putative cytochrome P450 CYP13A6): implicated via orthology, IEA based on CYP3A5 (Hsa)
- cyp-13A2 (Putative cytochrome P450 CYP13A2): implicated via orthology, IEA based on CYP3A5 (Hsa)
- grk-1 (G protein-coupled receptor kinase 1): implicated via orthology, IEA based on GRK4 (Hsa)
- cyp-13A10 (Putative cytochrome P450 CYP13A10): implicated via orthology, IEA based on CYP3A5 (Hsa)
- nkb-1 (Sodium/potassium-transporting ATPase subunit beta-1): implicated via orthology, IEA based on ATP1B1 (Hsa)
- cyp-25A4 (Cytochrome P450): implicated via orthology, IEA based on CYP3A5 (Hsa)
- rgs-10 (Regulator of G-protein signaling rgs-10): implicated via orthology, IEA based on RGS5 (Hsa)
- phac-1 (Phosphatase and actin regulator 2): implicated via orthology, IEA based on PHACTR1 (Hsa)
- nep-8 (Peptidase M13 C-terminal domain-containing protein;Peptidase_M13 domain-containing protein): implicated via orthology, IEA based on ECE1 (Hsa)
- ctl-3 (Catalase): implicated via orthology, IEA based on CAT (Hsa)
- nkcc-1 (Solute carrier family 12 member 1;Solute carrier family 12 member 9): implicated via orthology, IEA based on SLC12A3 (Hsa)
- gpb-1 (Guanine nucleotide-binding protein subunit beta-1;WD_REPEATS_REGION domain-containing protein): implicated via orthology, IEA based on GNB3 (Hsa)
- atp-4 (ATP synthase-coupling factor 6, mitochondrial): marker via orthology, IEA based on ATP5PF (Hsa)
- ZK484.7 (Protein-tyrosine phosphatase): implicated via orthology, IEA based on PTPN1 (Hsa)
- asp-1 (Aspartic protease 1): implicated via orthology, IEA based on REN (Hsa)
- add-2 (Adducin-related protein 2;Class II aldolase/adducin N-terminal domain-containing protein): implicated via orthology, IEA based on ADD1 (Hsa)
- asp-17 (Aspartic protease 17): implicated via orthology, IEA based on REN (Hsa)
- asp-7 (Peptidase A1 domain-containing protein): implicated via orthology, IEA based on REN (Hsa)
- cyp-13A1 (Putative cytochrome P450 CYP13A1): implicated via orthology, IEA based on CYP3A5 (Hsa)
- cyp-25A3 (Cytochrome P450): implicated via orthology, IEA based on CYP3A5 (Hsa)
- nep-23 (NEPrilysin metallopeptidase family): implicated via orthology, IEA based on ECE1 (Hsa)
- nep-3 (NEPrilysin metallopeptidase family): implicated via orthology, IEA based on ECE1 (Hsa)
- nep-13 (NEPrilysin metallopeptidase family): implicated via orthology, IEA based on ECE1 (Hsa)
- nkb-2 (Sodium/potassium-transporting ATPase subunit beta): implicated via orthology, IEA based on ATP1B1 (Hsa)
- ctl-1 (Catalase-2): implicated via orthology, IEA based on CAT (Hsa)
- nep-11 (Neprilysin-11): implicated via orthology, IEA based on ECE1 (Hsa)
- asp-12 (Peptidase A1 domain-containing protein): implicated via orthology, IEA based on REN (Hsa)
- cyp-13A8 (Putative cytochrome P450 CYP13A8): implicated via orthology, IEA based on CYP3A5 (Hsa)
- cyp-13A7 (Putative cytochrome P450 CYP13A7): implicated via orthology, IEA based on CYP3A5 (Hsa)
- asp-5 (Peptidase A1 domain-containing protein): implicated via orthology, IEA based on REN (Hsa)
- asp-18 (Peptidase A1 domain-containing protein): implicated via orthology, IEA based on REN (Hsa)
- cyp-13A3 (Putative cytochrome P450 CYP13A3): implicated via orthology, IEA based on CYP3A5 (Hsa)
- sca-1 (Calcium-transporting ATPase): implicated via orthology, IEA based on ATP2A2 (Hsa)
- egl-15 (Myoblast growth factor receptor egl-15;receptor protein-tyrosine kinase): marker via orthology, IEA based on Fgfr2 (Rno)
- add-1 (Adducin-related protein 1;Class II aldolase/adducin N-terminal domain-containing protein): implicated via orthology, IEA based on ADD1 (Hsa)
- asp-15 (Peptidase A1 domain-containing protein): implicated via orthology, IEA based on REN (Hsa)
